Organism: Homo sapiens
Source: Enrichr library Jensen TISSUES
Set type: genes or proteins expressed in a tissue or cell type
Resource: http://tissues.jensenlab.org/

Genes (17):
AFF3 WASHC3 EFCC1 MIR1-1 DSCAM WFDC5 VPS8 TSLIG2 PAPLN OCIAD1 GPR108 TM9SF4 ESCO2 PGLYRP1 MFF PSPC1 LITAF

Set: Hemocyte
